# riboflavin deficiency

Organism: Mus musculus
Source: Alliance of Genome Resources disease annotations
Evidence codes: IEA electronic annotation

A nutritional deficiency disease that is characterized by stomatitis, cheilosis, glossitis, conjunctivitis, and anemia, develops_from vitamin B2 (riboflavin) deficiency, has symptom red chapped lips, painful swollen tongue, sore throat, blurred vision, and fatigue, and has material basis in inadequate intake, endocrine disorder, liver disorder, alcoholism, and dialysis.

Associated genes (1):
- Slc52a2 (solute carrier protein 52, member 2): implicated via orthology, IEA based on SLC52A1 (Hsa)

Identifier: DOID:8454
Synonyms: ariboflavinosis; RBFVD; riboflavin deficiencies; riboflavin transporter deficiency type 1; RTD1; SLC52A1-RELATED CONDITION
Parent terms: is a nutritional deficiency disease; is a Vitamin B Deficiency
